Organism: Xenopus tropicalis
Source: Alliance of Genome Resources disease annotations
Evidence codes: IEA electronic annotation

Associated genes (2):
- nphp4 (nephrocystin 4): implicated via orthology, IEA based on NPHP4 (Hsa)
- nphp4.2 (nephronophthisis 4, gene 2): implicated via orthology, IEA based on NPHP4 (Hsa)

Disease: Senior-Loken syndrome 4
A Senior-Loken syndrome characterized by the association of the cystic renal disorder nephronophthisis with early-onset retinitis pigmentosa and that has material basis in homozygous mutation in the NPHP4 gene on chromosome 1p36.
Identifier: DOID:0061278
Synonyms: SLSN4
Parent terms: is a Senior-Loken syndrome; is a retinitis pigmentosa
